ZA
Homo sapiens, TFLink, small- and large-scale evidence

Targets (67):
EEF1A1, MIDN, JUND, H3C1, ZNF804B, UAP1, KLF6, H4C1, PTMA, LCOR, ETV3, PGLYRP1, MTHFD1L, HES4, ASB18, ADCY3, CUX1, H2AC20, ITGA3, TSPAN10, EIF3A, CTBP1, NFKBIZ, FARP1, SLC52A2,
DGCR8, SAMD4A, FYN, DCLK2, EGR1, LUC7L3, RPS15A, GATAD2A, DGUOK, BOLA1, NCOA5, ANKRD29, BLOC1S3, ZFAND5, ARHGAP28, RNF19B, LRP6, HSD11B1L, MNT, DHODH, TBC1D19, H2BC21, FBXL6, CCN1, IRS2,
ITGB1, RAI14, NT5C2, TRIM52, GKAP1, BBS10, PKDCC, CEP68, NPDC1, PTP4A2, RPS19, HNRNPU, H2AX, NPLOC4, CLK3, NCOA6, SRSF6
